Set: intracranial glioma
Species: Homo sapiens
Database: Enrichr library DisGeNET
Set type: genes associated with a disease
Resource: https://www.disgenet.org

Genes (42):
CD151, CD36, CDC34, CDH1, CDK4, CDKN1A, CSF2, EGF, EGFR, ERCC2, FAS, FASLG, FASN, FLT3, FLT3LG, GAS1, GDE1, GLI1, HES1, HGF, IFNG, KANK1, KLF6, MIR181A2, MIR21,
MMP14, P2RX7, PLAU, PLAUR, PYGO2, RECQL, SFRP2, SLC12A9, SOX2, TGFB1, TNF, TNFRSF10A, TNFSF10, TP53, UBE2K, UBE2S, VSIR
